Set: cortical
Species: Homo sapiens
Database: Harmonizome dataset GeneRIF Biological Term Annotations
Description: Cortex of kidney. (BRENDA Tissue and Enzyme Source Ontology, BTO_0001166)
Set type: biological term
Association: gene-biological term associations from literature-supported statements describing functions of genes
Measurement: association by literature curation

Genes (373):
ABCB1, ABCC1, ACAN, ACE, ACHE, ACMSD, ACTN1, ADAM10, ADAM15, ADGRG1, ADM, ADORA1, ADRA2B, AHI1, AIRE, AKAP12, ALDH5A1, ALPL, ANK3, ANKK1, ANXA6, APC, APOB, APOE, APP,
AQP4, ARFGEF2, ARHGEF18, ARTN, ASIC1, ASPM, ATP1B2, ATP6AP2, ATXN7, AVPR2, B3GAT2, BAK1, BAX, BCHE, BCL11A, BCL2, BCL2L1, BCR, BDNF, BRAF, BRCA1, BRCA2, BRK1, C5AR1, C9orf72,
CACNA1A, CACNA1C, CADM1, CALB1, CALB2, CAMK1G, CAPN1, CAPN2, CCL2, CCNA2, CCNB1, CCND2, CDH1, CDH5, CDK1, CDK2, CDK5R1, CFL1, CHAT, CHRM1, CHRM3, CHRNA7, CHST3, CLASP2, CLIC5,
CLMP, CMA1, CNGA1, CNR1, CNR2, CNTNAP2, COL1A1, COMT, CPLX2, CRHBP, CRYAA, CRYBA1, CTNND2, CUL5, CXCR4, CYP19A1, DAB1, DAG1, DAGLA, DAOA, DHPS, DIAPH3, DISC1, DIXDC1, DLG3,
DLGAP2, DLX1, DLX2, DNAAF4, DRD1, DRD2, DRD3, DRD4, DTNBP1, DYNC1I1, ECE1, EDN1, EGFR, EMX2, ENOX1, EPAS1, EPB41, EPHA2, EPOR, ERBB4, ERG, ERN1, ESR1, ESR2, ETS1,
FASLG, FGF2, FIG4, FOLH1, FOS, FOXP2, FYN, GABBR1, GABRA4, GABRA6, GABRD, GAD1, GAD2, GBA1, GDNF, GEM, GLI3, GMIP, GPCPD1, GPSM1, GRIN1, GRIN2B, GRK2, GRK3, GRK5,
GRK6, GRM1, GRM3, GRM5, GRN, GSK3A, GSK3B, GSTM1, GSTT1, GUCA2A, HCN1, HCN2, HDGFL3, HES6, HIPK2, HSPA12A, HSPA5, HTR1A, HTR1B, HTR2A, HTR2C, HTR6, HTT, ICAM1, IDE,
IFITM1, IFNB1, IFNG, IL17A, IL17RA, IL2, IL3, INS, ITGA3, ITGA4, ITGA6, ITGAV, ITGB1, JUN, KATNB1, KCND1, KCND2, KCNH2, KITLG, LAMC3, LIAS, LIMK1, LIN7B, LLGL1, LRP5,
LRP8, LYN, MAOA, MAPT, MECP2, MICA, MIF, MIR128-1, MIR137, MIR483, MISP, MMP9, MPO, MTOR, MTRNR2L1, MYO5A, MYRIP, NCAM1, NCAN, NDE1, NDRG2, NF2, NGF, NOL3, NPAS3,
NPY, NR0B1, NR2E1, NR2F2, NR3C1, NR5A1, NRF1, NRG1, NRTN, NTN1, NTRK2, NTRK3, NUMA1, OCLN, OGG1, OPRM1, P2RY1, P2RY12, P2RY2, P2RY4, PAFAH1B1, PAX6, PCDH12, PDE8B, PDGFRA,
PDHA1, PDLIM7, PDPK1, PHLDB2, PINK1, PLA2G3, PLAT, PLCB1, PLEC, PLK1, POLG, POU5F1, PPARG, PPP4C, PREP, PRKAG1, PRKCB, PRKCZ, PRKN, PRNP, PRODH, PROM1, PSEN1, PSMB11, PSPN,
PTEN, PTGFR, PTGS2, PTH, PTHLH, PTPN11, PVALB, RAC1, RACGAP1, RAP1A, RAPGEF3, RELN, RETREG3, RGS4, RHOA, RHOQ, RIC8A, RNASE4, RPS6, RTN4, RTN4R, S1PR1, SAA1, SCN1A, SCN3A,
SEPTIN2, SEZ6L2, SH2B3, SHBG, SHOX, SIGMAR1, SLC12A5, SLC1A2, SLC1A3, SLC4A4, SLC6A1, SLC6A3, SLC6A4, SLC7A11, SLC7A5, SMAD4, SNCA, SNCB, SOD1, SOST, SOX6, SPAST, SPG11, SPRY1, SRC,
SST, SSTR2, STIM1, STON2, STUB1, STX8, SUMO1, SV2A, SYP, SYPL1, SYTL1, SYTL2, TAC1, TACR1, TARDBP, TDRD7, TERF1, TIAM1, TLE1, TLX1, TLX3, TNFSF11, TNR, TOMM40, TP53,
TPH2, TRPV1, TSC1, TSC2, TSHR, TUBA1A, TUBB2B, TUBB3, UGT2B7, UNC5B, VASP, VEGFA, VEGFC, VLDLR, WDR62, WNT16, WRN, XIAP, XK, ZDHHC8, ZEB2, ZFYVE26, ZNF804A
